alanyl-tRNA aminoacylation
Mus musculus, Gene Ontology annotations

The process of coupling alanine to alanyl-tRNA, catalyzed by alanyl-tRNA synthetase. The alanyl-tRNA synthetase is a class-II synthetases. The activated amino acid is transferred to the 3'-OH group of an alanine accetping tRNA.

Identifier: GO:0006419
Parent terms: is a tRNA aminoacylation for protein translation
Child terms with annotated genes: mitochondrial alanyl-tRNA aminoacylation (1)
Aspect: biological process
Evidence codes: IBA biological aspect of ancestor; IDA direct assay; IEA electronic annotation; IMP mutant phenotype; ISO sequence orthology

Genes annotated directly (3):
- Aars1 (alanyl-tRNA synthetase 1): acts upstream of or within, IMP PMID:16906134 | involved in, IDA PMID:27622773; IEA; IBA; ISO
- Aarsd1 (alanyl-tRNA synthetase domain containing 1): involved in, IEA
- Aars2 (alanyl-tRNA synthetase 2, mitochondrial): involved in, IEA
